negative regulation of double-strand break repair (GO:2000780)
Mus musculus, miEAA, GO Annotations indirect mature

microRNAs (16):
- mmu-miR-149-5p
- mmu-miR-17-5p
- mmu-miR-1843a-5p
- mmu-miR-223-3p
- mmu-miR-3068-5p
- mmu-miR-3074-2-3p
- mmu-miR-30e-5p
- mmu-miR-337-3p
- mmu-miR-425-5p
- mmu-miR-544-5p
- mmu-miR-669a-5p
- mmu-miR-669f-5p
- mmu-miR-669l-5p
- mmu-miR-669p-5p
- mmu-miR-693-3p
- mmu-miR-7b-5p
